Organism: Homo sapiens
Source: miEAA, miRTarBase mature

microRNAs (26):
hsa-miR-367-3p, hsa-miR-600, hsa-miR-3130-3p, hsa-miR-6804-3p, hsa-miR-875-5p, hsa-miR-4282, hsa-miR-6832-3p, hsa-miR-92b-3p, hsa-miR-4753-3p, hsa-miR-130b-5p, hsa-miR-500a-3p, hsa-miR-33a-5p, hsa-miR-6810-3p, hsa-miR-32-5p, hsa-miR-4469, hsa-miR-6801-3p, hsa-miR-33b-5p, hsa-miR-363-3p, hsa-miR-25-3p, hsa-miR-6892-3p, hsa-miR-2276-5p, hsa-miR-302d-5p, hsa-miR-1306-5p, hsa-miR-92a-3p, hsa-miR-302b-5p,
hsa-miR-642a-5p

microRNA set: CCDC171
